ZDHHC11 (Homo sapiens): relations recorded in curated interaction databases

ZDHHC11 interacts with ANKRD13A (IntAct/BioGRID) [PMID 28514442, 33961781]; APOB (IntAct/BioGRID) [PMID 28514442, 33961781]; ARL15 (BioGRID) [PMID 33961781]; CCL1 (IntAct) [PMID 33179750]; CHUK (BioGRID) [PMID 34490261]; CREB3 (BioGRID) [PMID 21516116]; EFNB1 (IntAct/BioGRID) [PMID 28514442, 33961781]; FAM241A (IntAct/BioGRID) [PMID 28514442, 33961781]; FAM241B (BioGRID) [PMID 33961781]; FGFR1 (IntAct/BioGRID) [PMID 28514442, 33961781]; GLMN (IntAct/BioGRID) [PMID 28514442]; GPR37 (IntAct/BioGRID) [PMID 28298427]; LNPK (IntAct/BioGRID) [PMID 28514442, 33961781]; LTA (IntAct) [PMID 33179750]; MAP3K7 (BioGRID) [PMID 34490261]; MAPK3 (IntAct/BioGRID) [PMID 28514442, 33961781]; PPM1A (IntAct/BioGRID) [PMID 28514442, 33961781]; PTPRD (BioGRID) [PMID 33961781]; RETREG2 (IntAct/BioGRID) [PMID 28514442, 33961781]; SCAP (BioGRID) [PMID 33961781]; SRC (BioGRID) [PMID 33961781]; TMEM14B (IntAct/BioGRID) [PMID 32296183]; TRAF6 (BioGRID) [PMID 34490261]; TSPAN15 (BioGRID) [PMID 33961781].